microRNA set: MSR1
Species: Homo sapiens
Database: miEAA, miRTarBase mature

microRNAs (7):
hsa-miR-9-5p hsa-miR-7108-3p hsa-miR-494-5p hsa-miR-1249-3p hsa-miR-659-3p hsa-miR-323b-5p hsa-miR-410-5p
